Gene list: TG(20:1(11Z)/20:2n6/24:1(15Z))
Species: Homo sapiens
Database: Harmonizome dataset HMDB Metabolites of Enzymes
Link: http://www.hmdb.ca/metabolites/HMDB50626
Set type: metabolite
Association: protein-metabolite associations by manual literature curation
Measurement: association by literature curation

Genes (34):
- MOGAT1 (monoacylglycerol O-acyltransferase 1)
- MGLL (monoglyceride lipase)
- DGAT2 (diacylglycerol O-acyltransferase 2)
- LIPC (lipase C, hepatic type)
- CPT1B (carnitine palmitoyltransferase 1B)
- APOA1 (apolipoprotein A1)
- CPT2 (carnitine palmitoyltransferase 2)
- PNLIPRP1 (pancreatic lipase related protein 1)
- LIPA (lipase A, lysosomal acid type)
- APOA4 (apolipoprotein A4)
- CD36 (CD36 molecule (CD36 blood group))
- LPL (lipoprotein lipase)
- PNLIP (pancreatic lipase)
- CETP (cholesteryl ester transfer protein)
- LIPF (lipase F, gastric type)
- PNPLA3 (patatin like domain 3, 1-acylglycerol-3-phosphate O-acyltransferase)
- DGAT1 (diacylglycerol O-acyltransferase 1)
- CEL (carboxyl ester lipase)
- MTTP (microsomal triglyceride transfer protein)
- APOE (apolipoprotein E)
- LIPG (lipase G, endothelial type)
- PLB1 (phospholipase B1)
- APOB (apolipoprotein B)
- LIPE (lipase E, hormone sensitive type)
- P4HB (prolyl 4-hydroxylase subunit beta)
- CPT1A (carnitine palmitoyltransferase 1A)
- MOGAT3 (monoacylglycerol O-acyltransferase 3)
- APOA5 (apolipoprotein A5)
- CES1 (carboxylesterase 1)
- MOGAT2 (monoacylglycerol O-acyltransferase 2)
- PNLIPRP2 (pancreatic lipase related protein 2 (gene/pseudogene))
- SLC27A1 (solute carrier family 27 member 1)
- PNPLA4 (patatin like domain 4, phospholipase and triacylglycerol lipase)
- APOC3 (apolipoprotein C3)
